# PMC4728380-ncomms10153-s8.xlsx-MYC Binding Intensity Targets-Unnamed 9 MYC

Organism: Homo sapiens
Source: Enrichr library Rummagene transcription factors
Set type: gene sets mined from supplementary tables of open-access papers
Resource: https://rummagene.com/

Genes (387):
AARSD1, AATF, ABCC10, ABCC4, ABCF3, ACBD6, ACTN1, ADCY4, ADGRA3, ADGRE2, ADGRE5, AHSA1, AIF1L, AIMP2, AK2, AKR1A1, AMD1, ANAPC7, ANKRD40, ANO6, APEX1, ARF6, ARHGEF7, ARL1, ARRDC2,
ASS1, ATXN7L2, AVPI1, AZIN1, B4GALT2, BCCIP, BCKDK, BHLHE40, BLCAP, BNIP1, BUD13, CABLES1, CAD, CALHM2, CAMKK1, CAMKK2, CASC3, CCDC12, CCDC80, CCDC86, CCT3, CD63, CDC42EP1, CDC42EP2, CDX1,
CENPA, CHCHD4, CHFR, CIART, CIPC, CLEC11A, CLN6, CLYBL, CNBP, CNNM1, CRACR2A, CRKL, CSE1L, CTHRC1, CTSK, CTU1, DCAF17, DCAF7, DCP1A, DDX21, DEPDC5, DHODH, DIAPH1, DIDO1, DIRAS1,
DISC1, DPH1, DUS2, DUSP2, E2F5, EARS2, EEA1, EEF1A1, EEF1A1P5, EEF2K, EIF4A1, EIF4E, EPB41, EPRS1, ESRRA, ETHE1, EXOSC5, FAAP20, FABP5, FABP5P3, FAIM, FAM149A, FBXO31, FGD4, FKTN,
FMNL2, FOSL2, G6PC3, GABPB1, GALNT9, GBGT1, GDNF, GET4, GJB3, GLRX2, GOLIM4, GPATCH1, GPN3, GPX1, GRPEL2, GTF2IRD1, GTF3C4, GTF3C6, HBA1, HBA2, HCFC1R1, HK2, HMGA1, HMGA2, HNRNPF,
HOXA10, HPS6, HPX, HRH1, HSP90AB1, HSP90AB3P, HSPA9, HSPB6, HSPB8, IARS1, ICA1L, IFRD2, IFT38, IGHMBP2, IMP3, IMP4, INO80, IRF2BPL, ITPA, ITPRIPL2, KATNB1, KCNQ5, KCTD5, KLF16, KLF6,
KLHL18, KLHL21, LDB1, LDLRAD3, LONP1, LOX, MAFK, MAGOHB, MAP2K2, MAPKAPK5, MAT2A, MATK, MBD3, MBLAC2, MDM4, MDN1, MED26, METAP1D, METTL1, MID1IP1, MMS19, MPHOSPH10, MRAS, MRGPRF, MRPL1,
MRPL42, MRPL54, MRPS15, MRPS23, MSL2, MSTO1, MTERF1, MTF2, MTHFD1L, MTHFS, MXD1, MXI1, MXRA7, MYBBP1A, MYO19, NAA38, NAT10, NDUFS7, NEFL, NEK3, NEURL1, NFATC4, NFE2L2, NFKBIA, NIT1,
NLE1, NME1, NME6, NOCT, NOL7, NOLC1, NOP16, NPM1, NPW, NR1D1, NUCLEOLIN, NUDT5, NUMBL, NUP35, OSBPL1A, OSGIN1, PABPC1, PABPC3, PAICS, PAK1IP1, PARVA, PCCB, PDE12, PDIA5, PDLIM4,
PDXDC1, PDXDC2P, PEBP1, PEMT, PES1, PFAS, PGK1, PIGL, PIP4K2B, PLAU, PLK3, PLTP, POLD1, POLD2, POLI, PPIA, PPP1R3C, PPP2R3C, PREPL, PRKAG1, PRMT5, PRPF19, PRPF4, PRPF6, PSME3,
PTGES3L-AARSD1, PTPN3, PTPRF, PTRH2, PUS7, PWP1, RAD23A, RASGRP3, RCCD1, REPIN1, REXO4, RIN1, RIOK1, RIOX2, RNPS1, RPL10A, RPL18, RPL18A, RPL23, RPL23A, RPL27, RPL29, RPL37, RPL6, RPL7L1,
RPLP0, RPLP0P6, RPP40, RPS15, RPS23, RPS29, RPS8, RPTOR, RRP8, RSL1D1, RSL24D1, RTKN, RUNX1T1, SCAF11, SCAND1, SCFD2, SERPINF1, SF3A3, SFXN3, SFXN4, SGTA, SH2D5, SH2D6, SH3BGRL3, SH3PXD2B,
SIGLEC15, SLC16A3, SLC25A10, SLC25A22, SLC25A37, SLC25A39, SLC25A45, SLC2A5, SLC39A11, SLC4A7, SMAD3, SMAGP, SMARCAD1, SNRPD1, SPAG7, SPDYA, SPG7, SPHK1, SPHK2, SPRYD4, SRSF1, SRSF7, SRXN1, ST3GAL5, STAG1,
STAMBPL1, STARD9, STAT3, STAT6, SUCLG2, SUPV3L1, TBCC, TBL1X, TBL1Y, TELO2, TENT4A, TESK1, TFAP4, TFB1M, TGFB3, TGIF2, THADA, THNSL1, TIMM13, TIMM22, TIMM29, TJAP1, TMEM164, TMEM168, TMEM204,
TMEM263, TMEM33, TNPO2, TOMM34, TRAF3IP2, TRIB1, TRIOBP, TRIP6, TRPC4AP, TSC22D1, TSLIG3A, TSN, TSPAN4, TTL, TXNIP, U2AF2, UBE2D2, UBP1, URB1, USP46, UTP11, UTP20, UTP25, UTP3, VWCE,
WDR36, WDR74, WNT2B, XPO1, YDJC, YJU2, ZBTB40, ZCCHC7, ZMYND8, ZNF239, ZNF3, ZNF583

Study: PMC4728380
